Arginine vasopressin and oxytocin receptors (AVPR)
Homo sapiens, HGNC gene groups

The actions of vasopressin are mediated by stimulation of tissue-specific G protein-coupled receptors (GPCRs) called vasopressin receptors that are classified into V1, V2 and V3 subtypes. These three subtypes differ in localization, function and signal transduction mechanisms.

Identifier: HGNC group 259
Parent terms: subgroup of Peptide receptors

Members (4):
- AVPR1A (arginine vasopressin receptor 1A)
- AVPR1B (arginine vasopressin receptor 1B)
- AVPR2 (arginine vasopressin receptor 2)
- OXTR (oxytocin receptor)
